Gene set: Junin mammarenavirus glycoprotein G1 (gene: GPC)
Species: Homo sapiens
Database: Enrichr library Virus-Host PPI P-HIPSTer 2020
Set type: human proteins that interact, or are predicted to interact, with a virus or viral protein
Resource: http://phipster.org/

Genes (14):
- ATM (ATM serine/threonine kinase)
- BRCA1 (BRCA1 DNA repair associated)
- FN1 (fibronectin 1)
- GRB2 (growth factor receptor bound protein 2)
- SFN (stratifin)
- SRC (SRC proto-oncogene, non-receptor tyrosine kinase)
- STAT1 (signal transducer and activator of transcription 1)
- STAT3 (signal transducer and activator of transcription 3)
- YWHAB (tyrosine 3-monooxygenase/tryptophan 5-monooxygenase activation protein beta)
- YWHAE (tyrosine 3-monooxygenase/tryptophan 5-monooxygenase activation protein epsilon)
- YWHAG (tyrosine 3-monooxygenase/tryptophan 5-monooxygenase activation protein gamma)
- YWHAH (tyrosine 3-monooxygenase/tryptophan 5-monooxygenase activation protein eta)
- YWHAQ (tyrosine 3-monooxygenase/tryptophan 5-monooxygenase activation protein theta)
- YWHAZ (tyrosine 3-monooxygenase/tryptophan 5-monooxygenase activation protein zeta)
